# ZFP57 (ZFP57 zinc finger protein)

Organism: Homo sapiens
Source: ChEA3 tissue library, adipose
Content: genes co-expressed with the factor in samples of this tissue

Co-expressed genes (300):
CREG1 TMEM140 DRAM2 CTSZ HLA-DRB1 RNF130 FPR3 PCOLCE2 RP5-1052I5.2 PLPBP M6PR KCNK13 FCER1G CD52 IFNGR2 TMEM37 VAMP8 PTGES3P2 SLAMF8 IRF5 M1AP FBP1 AMZ2 PLBD1 FUCA1
C1orf162 CRYBB1 HAVCR2 FTL ZNF603P IFI30 SLC46A3 PPT1 GGTA1P RNASE6 NTAN1 GNGT2 ADGRE4P DUSP3 FABP5P7 RNF13 RAB7B ANXA5 PLPPR1 TMEM230 CD1C CD68 RP11-468E2.1 LYSET TMEM254
LTO1P1 SLC66A3 BTK DNAJC8 MFNG CCRL2 PJA1 SBDS CYSTM1 CREBL2 HCAR2 CPNE2 TMBIM1 CD300C TSPAN15 VWA5A GLOD4 CCR5 PPCS CD4 NIPSNAP2 HLA-DRA VTI1B CALB2 SLAMF9
CCR1 FAM120AOS COMMD7 AIF1 CLIC1 LPAR6 C1orf115 TRPC2 TASL ANXA1 SETD3 ANXA7 FAIM CRIP1 MGST2 CMKLR1 VAMP3 DMTN SIRPA RAB42 CD86 NRADDP TNFSF13 F11R LAPTM5
CYP27A1 TMBIM6 FOLR2 ASAH1 MOAP1 CRYAB PSMC1 LTAP1 ISCU GUSB RENBP MEIKIN ANAPC16 EPDR1 MYZAP DNASE2B DENND2D TNFSF8 PEA15 LY86 FABP5 SNX3 OR51E1 PDE6G LGALS3
VPS29 S100A10 ICAM2 MPZ CEACAM21 HLA-DPA1 TIPE2 UBA2 C1GALT1C1L IST1 LSP1 FHL1 VEGFB AC011515.2 FCGR3A MAOB FLOT1 CA4 HLA-DPB1 ZNF541 CD300LB MS4A6E SLC29A3 PPM1M LITAF
AIG1 CLU MT-ND2 CD58 CTSH PPP6C BCL7B ADA2 GTF3A XXBAC-BCX105D18.9 CNPPD1 CIB2 FAM89A CLEC10A TTC1 ARRB2 GPNMB DCTN6 DCSTAMP APOC4-APOC2 PSMD4 ACP5 EIF2B1 HVCN1 SSU72
STX8 ADPRH CPVL SHTN1 BCAP31 IL1RN GMFG PFDN1 CLDN2 SNN CCR8 DBNDD2 PEF1 MEAF6 SVBP PARL CD1E HLA-DMB MS4A4A DEMA1 SUCNR1 MT-CO3 CSTB PNLDC1 SAP18
SNX5 ARHGDIB SQSTM1 EBAG9 SCPEP1 HSPA7 BLVRA ITM2A CD53 OCSTAMP PLEK NSMCE4A GPC3 HIBADH IDH3A AIFM2 CCDC107 VPS45 PLAAT1 POLR3GL RP11-572P18.1 CCL18 GAPDHP32 BHMT2 CIDEB
BCL2L2 MBD2 MS4A14 NLRC4 CLDND1 MT-ND3 TTYH2 IFNGR1 MAPK3 LPAR5 TEX261 TMEM126B PSME3IP1 SUCLA2 C3AR1 TMEM109 CCDC28A MT-CO1 MT-CYB SNX10 DTNBP1 MT-ATP6 GCLC EPB41L4B SPRYD3
NDRG2 DHRS7 CYRIB CAT DIPK1A REEP5 RASA3 USF2 SMYD2 GOLGA7 MTIF3 POU2AF3 ENSA CTSF EMC3 CTSS TREM2 GSTK1 LILRB4 RRAGC PHYH FUNDC2 RPS20 FCER1A ST6GALNAC6
SELENOW RHOQ EIF2B5 RNF14 GRB2 RBP7 INPP5K ING4 ZFAND6 FBXW4 HMGB3P10 ALAD LMBRD1 SLC29A1 EFNA1 TRGV5P MFSD1 PPP2CB CNDP2 MYL12B UNC50 MIF4GD PARVG THAP12 ITGB1BP1
